Organism: Homo sapiens
Source: Gene Ontology annotations
Aspect: cellular component
Evidence codes: TAS traceable author statement

Genes annotated directly (1):
- FN1: located in, TAS PMID:34572092

GO term: fibronectin fibril
A supramolecular fiber formed from fibronectin molecules. The fibrils are 5 to 25nm in diameter and can form branched meshworks.
Identifier: GO:0061800
Parent terms: is a supramolecular fiber; part of non-collagenous component of interstitial matrix
